3-beta-hydroxysteroid dehydrogenase [NAD(P)+]/C4-decarboxylase activity
Xenopus laevis, Gene Ontology annotations

Catalysis of the reaction: a 3-beta-hydroxysteroid-4-alpha-carboxylate + NADP+ = a 3-oxosteroid + CO2 + NADPH.

Identifier: GO:0000252
Synonyms: 3beta-hydroxy-4beta-methyl-5alpha-cholest-7-ene-4alpha-carboxylate:NAD(P)+ 3-oxidoreductase (decarboxylating); C-3 sterol dehydrogenase (C-4 sterol decarboxylase) activity
Parent terms: is a steroid dehydrogenase activity, acting on the CH-OH group of donors, NAD or NADP as acceptor
Aspect: molecular function
Evidence codes: IEA electronic annotation

Genes annotated directly (2):
- nsdhl.L (NAD(P) dependent 3-beta-hydroxysteroid dehydrogenase NSDHL L homeolog): enables, IEA
- nsdhl.S (NAD(P) dependent 3-beta-hydroxysteroid dehydrogenase NSDHL S homeolog): enables, IEA
